urethral plate epithelium of male
Mus musculus, Alliance of Genome Resources curated wild-type expression

The urethral plate epithelium of male (upe) (syn: distal urethral epithelium of male, urethral plate of male) (TS:20-TS:26 in females; TS:20-TS:24 in males) is a bilaminar epithelium, which at TS:20 is located  along the ventral mid-line of the genital tubercle of male/female. Derived from the urethral plate epithelium (TS:19). This bilayered epithelium often called the urethral plate, is marked by Shh, and continues to grow distally as  the genital tubercle grows distally. At TS:20 is part of the genital tubercle of male and from TS:21 is part of the epithelium of phallic urethra of male, which is part of genital tubercle of male and is also part of the phallic urethra of male.  From TS:21-TS:24 it is located at the distal end of the phallic urethra of male. At TS:25 in males, the urethra has completely canalised (is fully patent); the urethral plate is no longer seen, the urethra opens at the urethral meatus and the proximal urethral meatus has closed. The urethral plate epithelium is only present in females from TS:25. From TS:25, the urethral plate epithelium of female is part of the clitoris and is termed the urethral plate epithelium of clitoral urethra, located distally, and part of the epithelium of clitoral urethra. At TS:27 it is no longer seen in females.

Identifier: EMAPA:31507
Parent terms: is a urethral plate epithelium; part of genital tubercle of male; part of epithelium of phallic urethra of male; part of distal urethral epithelium
Aspect: anatomical structure

Genes expressed here (65):
- Gata3 (GATA binding protein 3): (TS23, RNA in situ)
- Pgr (progesterone receptor): (TS20, immunohistochemistry) PMID:17574608; (TS22, immunohistochemistry) PMID:17574608
- Nr3c1 (nuclear receptor subfamily 3, group C, member 1): (TS23, RNA in situ)
- Fgf8 (fibroblast growth factor 8): (TS21, RNA in situ) PMID:15843416
- Wnt4 (WNT family member 4): (TS23, RNA in situ)
- Krt8 (keratin 8): (TS20, RNA in situ) PMID:27173853
- Ano9 (anoctamin 9): (TS20, RNA in situ) PMID:27173853
- Osr1 (odd-skipped related transcription factor 1): (TS23, RNA in situ)
- Mrps17 (mitochondrial ribosomal protein S17): (TS23, RNA in situ)
- Foxa1 (forkhead box A1): (TS20, RNA in situ) PMID:27173853
- Krt19 (keratin 19): (TS20, RNA in situ) PMID:27173853
- Meis1 (Meis homeobox 1): (TS23, RNA in situ)
- Rtn4 (reticulon 4): (TS23, RNA in situ)
- Msx2 (msh homeobox 2): (TS21, RNA in situ)
- Usf1 (upstream transcription factor 1): (TS23, RNA in situ)
- Lhx4 (LIM homeobox protein 4): (TS23, RNA in situ)
- Isl1 (ISL1 transcription factor, LIM/homeodomain): (TS23, RNA in situ)
- Sostdc1 (sclerostin domain containing 1): (TS21, RNA in situ)
- Gja1 (gap junction protein, alpha 1): (TS21, RNA in situ)
- Upk3a (uroplakin 3A): (TS23, RNA in situ)
- Apcdd1 (adenomatosis polyposis coli down-regulated 1): (TS21, RNA in situ)
- Foxa2 (forkhead box A2): (TS20, RNA in situ) PMID:27173853
- Pitx2 (paired-like homeodomain transcription factor 2): (TS23, RNA in situ)
- Gata2 (GATA binding protein 2): (TS23, RNA in situ)
- Dlx1 (distal-less homeobox 1): (TS21, RNA in situ)
- Nfib (nuclear factor I/B): (TS23, RNA in situ)
- Sox2 (SRY (sex determining region Y)-box 2): (TS20, RNA in situ) PMID:27173853
- Krt15 (keratin 15): (TS21, RNA in situ)
- Col17a1 (collagen, type XVII, alpha 1): (TS21, RNA in situ)
- Rtn2 (reticulon 2 (Z-band associated protein)): (TS23, RNA in situ)
- Dmd (dystrophin, muscular dystrophy): (TS20, RNA in situ) PMID:27173853
- Clca1 (chloride channel accessory 1): (TS20, RNA in situ) PMID:27173853
- Elf3 (E74-like factor 3): (TS23, RNA in situ)
- Dgkk (diacylglycerol kinase kappa): (TS22, immunohistochemistry) PMID:26162297
- Satb1 (special AT-rich sequence binding protein 1): (TS23, RNA in situ)
- Cebpa (CCAAT/enhancer binding protein alpha): (TS23, RNA in situ)
- Ndrg2 (N-myc downstream regulated gene 2): (TS23, RNA in situ)
- Entpd3 (ectonucleoside triphosphate diphosphohydrolase 3): (TS20, RNA in situ) PMID:27173853
- Leat1 (lncRNA Efnb2 associated transcript 1): (TS21, RNA in situ) PMID:41398470
- Dbndd2 (dysbindin domain containing 2): (TS20, RNA in situ) PMID:27173853
- Cmklr2 (chemerin chemokine-like receptor 2): (TS20, RNA in situ) PMID:27173853
- Esr1 (estrogen receptor 1 (alpha)): (TS21, immunohistochemistry) PMID:26598695
- Igfbp2 (insulin-like growth factor binding protein 2): (TS21, RNA in situ)
- Dsc3 (desmocollin 3): (TS21, RNA in situ)
- Shh (sonic hedgehog signaling molecule): (TS23, RNA in situ) PMID:15843416
- Wnt7a (WNT family member 7A): (TS21, RNA in situ)
- Pax9 (paired box 9): (TS23, RNA in situ)
- Ripk4 (receptor-interacting serine-threonine kinase 4): (TS20, RNA in situ) PMID:27173853
- Sox7 (SRY (sex determining region Y)-box 7): (TS20, RNA in situ) PMID:27173853
- Cldn6 (claudin 6): (TS20, RNA in situ) PMID:27173853
- Bnipl (BCL2/adenovirus E1B 19kD interacting protein like): (TS20, RNA in situ) PMID:27173853
- Slc14a1 (solute carrier family 14 (urea transporter), member 1): (TS23, RNA in situ)
- Cpm (carboxypeptidase M): (TS21, RNA in situ)
- Efna1 (ephrin A1): (TS21, RNA in situ)
- Cyp3a41a (cytochrome P450, family 3, subfamily a, polypeptide 41A): (TS20, RNA in situ) PMID:27173853
- Krt6a (keratin 6A): (TS21, RNA in situ)
- Cxcl14 (C-X-C motif chemokine ligand 14): (TS21, RNA in situ)
- Six6 (sine oculis-related homeobox 6): (TS23, RNA in situ)
- Tbc1d8 (TBC1 domain family, member 8): (TS20, RNA in situ) PMID:27173853
- Wnt5a (WNT family member 5A): (TS21, RNA in situ)
- Tfap2c (transcription factor AP-2, gamma): (TS21, RNA in situ)
- Krt5 (keratin 5): (TS21, RNA in situ)
- Tspan12 (tetraspanin 12): (TS23, RNA in situ)
- Ar (androgen receptor): (TS23, immunohistochemistry) PMID:16945680; (TS21, immunohistochemistry) PMID:16945680; 1 more
- Cldn7 (claudin 7): (TS20, RNA in situ) PMID:27173853
